SYK (spleen associated tyrosine kinase)
Homo sapiens, KEA3, STRING.bind library

Content: physical partners from STRING

Interacting proteins (162):
SHC4, LILRB4, CSF2RA, ITGA2B, PIK3R2, IGHV3-11, LCK, ITK, FYN, CD79A, JAK3, FGR, SH3BP2, WIPF1, CSF2, BLK, SH3KBP1, FN1, UBASH3A, DOCK4, ZAP70, PIK3CD, SHC1, CD3D, BLNK,
FLNA, TLR4, DLG3, PDZD2, PLCG2, IGLL5, GRAP2, LILRA4, CD8A, PIK3CB, EZR, KLRC2, APBB1IP, CLEC4E, SLA, CLEC6A, STAT3, CTTN, RAP1A, PRKD1, TNS2, CLEC1B, LILRA1, CD79B, VAV2,
PTPN11, FCER1G, DLG2, BCR, CSF2RB, LCP2, FAS, SHC2, FGB, GP6, NCK1, BCL6, DLG5, CBL, PECAM1, SKAP1, LILRB2, A1BG-AS1, IL2RB, DLG1, MAGI3, DOCK1, CRKL, FCGR2B, HLA-E,
ELMO1, CD72, KLRD1, PDPN, VAV3, PLCG1, SIRPA, GAB4, AIRE, SGK3, PIK3R3, SP1, CBLB, IGHV4-38-2, PIK3CA, LILRB1, CD84, TLN1, DAPP1, IL2RA, GRB2, CD8B, CD4, FCGR3A, FASLG,
BIRC6, IGLL1, TRAT1, CBLC, IL2RG, GRID2IP, LILRB5, MS4A2, ITGB3, SHC3, PTPN6, SRC, CD247, CRK, SELPLG, IGDCC3, TLR9, SIRPG, LILRA5, LILRA6, B2M, LILRA2, JAK1, FCGR3B, MSN,
BTK, FGA, JCHAIN, YES1, DLG4, CLEC7A, ELMO2, FCGR2A, RAP1B, PATJ, GCSAM, FGG, OSCAR, VAV1, LAT, TYROBP, TREM2, NHERF1, FCER1A, GRAP, IL2, SOS1, LYN, CD3G, LILRB3,
NRIP1, IGHV3-15, VWF, GRAPL, HCK, PAFAH1B1, LNX1, CD19, CD3E, CASK, PIK3R1, FCGR1A
